microRNA set: spectrin binding (GO:0030507)
Species: Rattus norvegicus
Database: miEAA, GO Annotations indirect mature

microRNAs (1):
- rno-miR-290
